Relations of Saccharomyces cerevisiae MSH2 in curated interaction databases, through Pathway Commons

MSH2 interacts with DNA2 (IntAct) [PMID 16429126]; EXO1 (IntAct/BioGRID) [PMID 9207118, 9826691, 10835383, 17602897, 17720936]; LCD1 (IntAct) [PMID 16429126]; MLH1 (BioGRID) [PMID 8066446, 9545323, 12529393, 15811858, 24550389, 24811092]; MSH3 (IntAct/BioGRID) [PMID 8805366, 8910404, 16429126, 17720936, 24403070, 24550389 and 2 more]; MSH6 (IntAct/BioGRID) [PMID 8723353, 8816473, 9374523, 9545323, 9819445, 10480869 and 26 more]; NAB2 (BioGRID) [PMID 19840948]; OLA1 (IntAct/BioGRID) [PMID 11805826, 16429126]; PGK1 (IntAct) [PMID 16429126]; PMS1 (IntAct/BioGRID) [PMID 8066446, 15811858, 17720936, 20080788, 24550389, 24811092]; RAD1 (BioGRID) [PMID 9826691]; RAD2 (BioGRID) [PMID 9826691]; RAD51 (IntAct) [PMID 16429126]; RAD52 (IntAct) [PMID 16429126]; SSA1 (IntAct) [PMID 16429126]; SSA2 (IntAct) [PMID 16429126, 19536198]; TIF1 (IntAct/BioGRID) [PMID 11805826, 16429126]; UTP20 (BioGRID) [PMID 21724601].
MSH2 is in a complex with MSH3 (IntAct) [PMID 10915870, 14681455, 15920474, 17592146]; MSH6 (IntAct) [PMID 10347163, 10915870, 14681455, 17592146].